Relations of Homo sapiens PLTP in curated interaction databases, through Pathway Commons

PLTP interacts with ABCA1 (HPRD) [PMID 14559902]; ADPGK (IntAct/BioGRID) [PMID 26186194, 28514442, 33961781]; AGRN (BioGRID) [PMID 29872149]; APOA1 (BioGRID/HPRD) [PMID 9469594, 11854286]; APOA2 (BioGRID/HPRD) [PMID 9469594]; APOE (BioGRID/HPRD) [PMID 12810820]; BPNT2 (IntAct/BioGRID) [PMID 26186194, 28514442]; C1QTNF7 (BioGRID) [PMID 33961781]; C1orf54 (BioGRID) [PMID 33961781]; CANX (IntAct/BioGRID) [PMID 26186194, 28514442, 33961781]; CCL3 (BioGRID) [PMID 33961781]; CEACAM8 (BioGRID) [PMID 33961781]; CLGN (BioGRID) [PMID 26186194, 33961781]; CREB3 (IntAct/BioGRID) [PMID 25910212]; DDX31 (IntAct/BioGRID) [PMID 28514442, 33961781]; DHFR2 (IntAct/BioGRID) [PMID 26186194, 28514442, 33961781]; DIPK1A (IntAct/BioGRID) [PMID 26186194, 28514442, 33961781]; DPEP2 (IntAct/BioGRID) [PMID 26186194, 28514442]; EPB41L5 (IntAct/BioGRID) [PMID 26186194, 28514442, 33961781]; FBXO2 (BioGRID) [PMID 33961781]; FUT10 (IntAct/BioGRID) [PMID 28514442, 33961781]; FUT8 (IntAct/BioGRID) [PMID 28514442]; GALNT7 (IntAct/BioGRID) [PMID 26186194, 28514442]; GLB1L2 (IntAct/BioGRID) [PMID 26186194, 28514442, 33961781]; GPC6 (BioGRID) [PMID 26186194].
PLTP interacts with HLA-F (BioGRID) [PMID 26186194]; HYOU1 (BioGRID) [PMID 33961781]; ITPRIP (IntAct/BioGRID) [PMID 26186194, 28514442]; LCN6 (BioGRID) [PMID 33961781]; LLCFC1 (BioGRID) [PMID 33961781]; NAAA (IntAct/BioGRID) [PMID 26186194, 28514442]; NMD3 (BioGRID) [PMID 26186194, 33961781]; NMS (BioGRID) [PMID 33961781]; OPTN (IntAct) [PMID 32814053]; OS9 (BioGRID) [PMID 33961781]; PCYOX1 (BioGRID) [PMID 26186194]; PDGFRA (BioGRID) [PMID 33961781]; PGAP1 (BioGRID) [PMID 26186194]; PLAUR (IntAct/BioGRID) [PMID 26186194, 28514442]; PLEKHO2 (BioGRID) [PMID 33961781]; PTPN1 (BioGRID) [PMID 26186194]; RAP1B (IntAct/BioGRID) [PMID 26186194, 28514442]; RDH11 (BioGRID) [PMID 26186194]; SCGB1D1 (IntAct/BioGRID) [PMID 28514442]; SCGB2A1 (BioGRID) [PMID 33961781]; SCGB2A2 (BioGRID) [PMID 33961781]; SEL1L3 (IntAct/BioGRID) [PMID 26186194, 28514442, 33961781]; SGCB (BioGRID) [PMID 33961781]; SIAE (IntAct/BioGRID) [PMID 26186194, 28514442]; SPINK14 (BioGRID) [PMID 33961781].
PLTP interacts with SYVN1 (BioGRID) [PMID 33961781]; TAFA5 (BioGRID) [PMID 33961781]; TAFAZZIN (IntAct/BioGRID) [PMID 28514442, 33961781]; TIMM10 (BioGRID) [PMID 33961781]; UGT8 (IntAct/BioGRID) [PMID 26186194, 28514442, 33961781].